regulation of intestinal lipid absorption (GO:1904729)
Danio rerio, FishEnrichr library GO Biological Process GeneRIF Predicted zscore

Set type: genes predicted for the term from their co-expression with genes already linked to it

Genes (72):
hoxd4a chrnd mpi mylpfa hoxb1a ezra sox21a pllp adrb2a jag1a tm4sf4 tm4sf5 ush1c fabp2 col4a5 tmod4 duox myo1b myo5b rtn4b cyp3a65 frem3 znf16l tnnt3a gamt
maoa onecutl atp2a1 col18a1a sars1 sema5a smyhc1 npas4a apoa4b.1 mttp fabp6 asah2 zic4 gpx4a col4a6 smyd1b tnnt2c slc30a10 plod3 cyp2aa9 gba2 slc34a2a osr2 cav3 mthfd1b
p2rx4a egfl6 hsd17b4 npc1 apoba ascl1b stac3 cd36 lurap1 wnt11 neurog1 spon1b nphs2 ihha smpd2a rrm2b paics isl2a rapsn sec31a cdo1 gpx4b
